Organism: Homo sapiens
Source: ChEA3 tissue library, endocrine glands
Content: genes co-expressed with the factor in samples of this tissue

Co-expressed genes (300):
ZNF280B, MRPS23, SIX3, ZC3H8, CRB1, NEUROD1, RP11-179A10.2, ZNF333, DAAM1, PTGR3, INPP5F, LRRC69, PRRT2, RNF152, MIX23, NOVA1, RP11-628J14.1, NMD3, PAQR8, ABHD18, SHOX, ARID3A, SLC24A2, DCD, MED19,
NEUROD2, RP11-154D6.2, SEZ6, ZNF3, KLLN, PPM1N, NKX3-1, SLC13A5, SCIN, LRTM1, GABRA3, ME2, EFR3B, GPM6A, CPB1, LCMT2, METTL2A, C5orf63, B3GNT7, NPM1P40, KCNJ3, MARVELD3, SHH, HINFP, CTD-2521M24.4,
PLAG1, PAN3, MSR1, DNMT3A, CDIN1, DCUN1D3, NABP1, DPP6, HS3ST1, MTND4LP30, RP11-93O17.2, SLC30A7, BECN1P2, OR4A42P, HSFY1P1, RP4-591B8.3, LLPHP1, MARK2P10, AC236040.1, OR5AS1, CBX3P8, RP11-441A11.1, AC010468.3, RP11-1267H10.1, OR5M13P,
RP11-790I12.3, AC004987.10, OR5BN2P, OR52E3P, HNRNPDLP3, CYCSP44, MTCO3P4, RP11-348M3.6, RP11-485B17.12, RP11-75N20.2, RP11-796L2.1, OR4C11, OR51H2P, HMGN1P32, LLNLF-191E4.2, MTND2P25, RP1-203C2.2, RARRES2P8, RP11-529A4.16, TP53TG3HP, RP11-500M10.1, RP1-202I21.3, OR4A13P, OR5BN1P, PCNPP2,
OR7A11P, OR4K16P, RP11-313I2.8, KRTAP4-5, RP11-101E5.2, RP11-20E23.1, RP11-266I3.8, RP11-5P18.3, CTC-661I16.2, XXBAC-B33L19.10, HPRT1P3, RP11-1037D22.1, OR51C4P, RP11-157E21.2, GS1-466O4.2, CYP2C58P, RP11-134C1.1, KRTAP13-1, RP11-43A1.1, MTCO3P1, HMGB1P32, CTD-2151A2.3, RP11-135M8__A.1, RP11-269M20.2, RP3-468B3.4,
RP11-960H2.2, RP11-775E10.1, OR4C10P, RP11-403N16.5, RP11-224P11.1, RP11-179H18.8, AC092570.1, RPF2P2, GS1-466O4.5, VN1R65P, OR4C16, TOMM20P3, OR4P4, AC104843.4, FTLP19, RP11-267C16.2, RP11-617O8.1, BSNDP4, RP1-50A13.1, RP11-795A2.2, OR1E3, RP5-925F19.1, MTND6P8, MED15P4, FAM90A6P,
KRTAP9-8, MED28P5, MED6P1, OR8H1, RP11-291O7.1, SOCS2P1, LCE6A, VN1R4, OR2G2, AC098817.5, RP11-598F17.2, UBE2V1P4, DEFT1P2, CTB-60E11.12, KRTAP15-1, AC005609.2, DEFB108D, OR5AC2, PAXBP1P1, PGAM1P13, RCC2P2, RP1-300I2.3, RP11-167H9.1, RP11-350G8.4, RP11-402G3.6,
RP11-402P6.6, RP11-432M8.14, RP13-34L8.7, RP13-359K18.1, SLC2A13P1, FTLP18, IGHVIII-20-2, KRTAP19-4, OR4C50P, FBP2P1, RP11-421N10.1, RP11-435O11.5, RP3-437C15.2, RP11-149P14.1, OR4A44P, RP11-630H24.4, OR10AG1, OR4S1, OR1A1, AGGF1P9, RP11-108M12.2, RP11-346K17.3, RP11-303G3.10, RP11-280K24.6, ELK1P1,
OR4X1, GU182343.1, MTND1P26, CTD-2011G17.1, RP11-357E16.1, DRAXINP1, SSU72L3, OR4Q2, OR5BE1P, RP11-286H14.2, AGGF1P7, RP11-12P19.2, MTND1P33, RP11-569H17.1, OR4C48P, CLUHP11, RP11-360K13.2, RP11-505K1.1, AP000350.7, KRTAP3-4P, PIGFP3, RP11-248B24.5, TXNP7, RP11-782E2.2, ARL2BPP7,
CTD-2027G2.1, DYNLL1P5, MRPS36P3, PTMAP6, RP11-132E11.3, RP11-380I20.2, RP11-390F10.3, RP11-432L12.1, RPS26P24, AC009237.6, RP11-161P17.2, SLC25A20P1, HNRNPRP2, KRTAP19-2, OR4R3P, RP11-144A16.5, RP11-163O19.1, RP11-29A2.1, RP13-146A14.1, UBTFL10, RP3-364H10.1, TRIM60P16, IGKV2D-38, RP11-341G2.3, H4C7,
ABC12-47043100G14.2, ABC8-43014700C16.1, ABHD17AP7, AC005042.1, AC005626.3, AC005794.1, AC006070.12, AC006133.3, AC006160.8, AC006328.1, AC006335.10, AC006335.6, AC006366.3, AC006390.4, AC006445.1, AC006499.9, AC006989.2, AC007115.3, AC007322.1, AC007322.5, AC007322.7, AC007742.3, AC007967.2, AC007967.4, AC008622.1,
AC008641.1, AC008834.2, AC009121.1, LINC03052, AC009491.2, AC009892.2, AC009947.2, AC009963.4, AC009969.1, AC010086.5, AC010141.6, AC010141.8, AC010154.2, AC010492.4, AC010518.2, AC010518.3, AC011380.1, AC012005.2, AC012306.2, AC012363.1, AC015818.6, AC016734.1, AC017019.1, AC018902.1, AC022210.1

Transcription factor: SOX11 (SRY-box transcription factor 11)
